# UACAAAC

Organism: Gallus gallus
Source: miEAA, miRBase Seed family mature

microRNAs (1):
- gga-miR-12213-3p
